Organism: Canis lupus familiaris
Source: Gene Ontology annotations
Aspect: biological process
Evidence codes: IEA electronic annotation

Genes annotated directly (2):
- ATF5 (activating transcription factor 5): involved in, IEA
- MACROH2A1 (macroH2A.1 histone): involved in, IEA

Further genes annotated to more specific terms (52):
A0A8I3S1N2, ABRAXAS1, ATM, ATR, BABAM1, BABAM2, BLM, BRCA1, BRSK1, CDC6, CDK1, CDK5RAP3, CHFR, CHMP4C, CLSPN, DONSON, DTL, ETAA1, FOXN3, FUNDC2, GPR132, GTPBP4, HEXIM2, HUS1, IER3,
INIP, INTS3, LOC119877459, LOC610150, MRE11, MRNIP, NABP1, NABP2, NAE1, NBN, NOP53, ORC1, PABIR3, PDIK1L, PKMYT1, PLK1, RAD17, RAD21, RINT1, TAOK2, TICRR, TOPBP1, UIMC1, VPS4A, WEE1,
ZFYVE19, ZNF830

GO term: negative regulation of cell cycle G2/M phase transition
Any signaling pathway that decreases or inhibits the activity of a cell cycle cyclin-dependent protein kinase to modulate the switch from G2 phase to M phase of the cell cycle.
Identifier: GO:1902750
Synonyms: down regulation of cell cycle G2/M phase transition; down-regulation of cell cycle G2/M phase transition; downregulation of cell cycle G2/M phase transition
Parent terms: is a negative regulation of cell cycle phase transition; is a regulation of cell cycle G2/M phase transition
Regulates: negatively regulates cell cycle G2/M phase transition
Child terms with annotated genes: negative regulation of G2/M transition of mitotic cell cycle (52); negative regulation of G2/MI transition of meiotic cell cycle (2)
